asparagine metabolic process (GO:0006528)
Saccharomyces cerevisiae, YeastEnrichr library GO Biological Process 2018

Set type: genes annotated to a Gene Ontology biological process

Genes (13):
- ASN1 (asparagine synthase (glutamine-hydrolyzing) 1)
- ASN2 (asparagine synthase (glutamine-hydrolyzing) 2)
- ASP1 (asparaginase ASP1)
- ASP3-1 (asparaginase ASP3-1)
- ASP3-2 (asparaginase ASP3-2)
- ASP3-3 (asparaginase ASP3-3)
- ASP3-4 (asparaginase ASP3-4)
- MBP1 (transcription factor MBP1)
- NIT3 (putative hydrolase)
- SWI4 (SBF complex DNA-binding subunit SWI4)
- SWI6 (transcriptional regulator SWI6)
- XBP1 (Xbp1p)
- YML096W (putative asparagine synthase)
